meiotic telomere clustering
Danio rerio, Gene Ontology annotations

The cell cycle process in which the dynamic reorganization of telomeres occurs in early meiotic prophase, during which meiotic chromosome ends are gathered in a bouquet arrangement at the inner surface of the nuclear envelope proximal to the spindle pole body. This plays an important role in progression through meiosis and precedes synapsis.

Identifier: GO:0045141
Parent terms: is a telomere localization; is a chromosome organization involved in meiotic cell cycle; is a chromosome localization to nuclear envelope involved in homologous chromosome segregation
Child terms with annotated genes: meiotic telomere tethering at nuclear periphery (1)
Aspect: biological process
Evidence codes: IMP mutant phenotype; ISS sequence or structural similarity

Genes annotated directly (2):
- terb2 (telomere repeat binding bouquet formation protein 2): involved in, ISS
- smc1b (structural maintenance of chromosomes 1B): acts upstream of or within, IMP PMID:34434933
